microRNA set: Tceal6
Species: Mus musculus
Database: miEAA, miRTarBase mature

microRNAs (1):
- mmu-miR-667-3p
